# B cell, Fat pad

Organism: Mus musculus
Source: CellMarker 2.0
Tissue: Fat pad
Condition: normal

Marker genes (1):
- Cd2 (CD2 antigen): experiment (PMID 35356864)

Cell Ontology: CL:0000236
Papers: Parent-of-origin effects propagate through networks to shape metabolic traits. eLife 2022 (PMID 35356864)
